Organism: Homo sapiens
Source: Harmonizome dataset GAD Gene-Disease Associations
Set type: disease
Association: gene-disease associations curated from genetic association studies
Measurement: genetic association by data aggregation from genome-wide association and other genetic association studies

Genes (13):
KIR2DL1, KIR2DL2, KIR2DL3, KIR2DL4, KIR2DS1, KIR2DS2, KIR2DS3, KIR2DS4, KIR2DS5, KIR3DL1, KIR3DL2, KIR3DL3, KIR3DS1

Gene list: rheumatoid arthritis; preeclampsia; psoriasis; celiac disease; cervical cancer; psoriatic arthritis
disease cluster belonging to disease group cancer (Genetic Association Database)
